Relations of Homo sapiens MAPT in curated interaction databases, through Pathway Commons (part 3 of 3)

MAPT interacts with PSMC1 (IntAct) [PMID 26269332, 32812023, 35063084]; PSMC2 (IntAct/BioGRID) [PMID 15953362, 26269332, 32812023, 35063084]; PSMC3 (IntAct) [PMID 26269332, 32812023, 35063084]; PSMC4 (IntAct) [PMID 32812023, 35063084]; PSMC5 (IntAct) [PMID 26269332, 32812023, 35063084]; PSMC6 (IntAct) [PMID 35063084]; PSMD1 (IntAct) [PMID 26269332, 35063084]; PSMD10 (IntAct) [PMID 35063084]; PSMD11 (IntAct) [PMID 26269332, 32812023, 35063084]; PSMD12 (IntAct) [PMID 26269332, 35063084]; PSMD13 (IntAct) [PMID 26269332, 32812023, 35063084]; PSMD14 (IntAct) [PMID 26269332, 35063084]; PSMD2 (IntAct/BioGRID) [PMID 26269332, 32357304, 32812023, 35063084]; PSMD3 (IntAct) [PMID 26269332, 32812023, 35063084]; PSMD4 (IntAct) [PMID 26269332, 35063084]; PSMD6 (IntAct) [PMID 35063084]; PSMD7 (IntAct) [PMID 35063084]; PSMD8 (IntAct) [PMID 32812023, 35063084]; PSME1 (IntAct) [PMID 26269332, 35063084]; PSME2 (IntAct) [PMID 35063084]; PSME3 (IntAct) [PMID 26269332]; PSMG1 (IntAct) [PMID 35063084]; PSPC1 (IntAct) [PMID 35063084]; PTBP1 (IntAct) [PMID 26269332, 35063084]; PTBP2 (IntAct) [PMID 35063084].
MAPT interacts with PTBP3 (IntAct) [PMID 26269332]; PTGES3 (IntAct/BioGRID) [PMID 20071522, 35063084, 35760815, 36634849]; PTK2B (BioGRID) [PMID 17512525]; PTMA (IntAct) [PMID 35063084]; PTMS (IntAct) [PMID 35063084]; PTN (IntAct) [PMID 35063084]; PTP4A1 (IntAct) [PMID 35063084]; PTPA (BioGRID) [PMID 12435421, 14612456, 22235112]; PTPN1 (IntAct) [PMID 35063084]; PTPN11 (IntAct/BioGRID) [PMID 31201283, 35063084]; PTPN5 (IntAct) [PMID 35063084]; PTPRS (IntAct) [PMID 35063084]; PTS (IntAct) [PMID 35063084]; PUF60 (IntAct) [PMID 35063084]; PURA (IntAct) [PMID 32812023, 35063084]; PURB (IntAct) [PMID 35063084]; PWP2 (BioGRID) [PMID 30217970]; PYCR1 (IntAct) [PMID 35063084]; PYGB (IntAct) [PMID 35063084]; PYGM (IntAct) [PMID 35063084]; PYM1 (IntAct) [PMID 26269332, 35063084]; PZP (IntAct) [PMID 26402096]; QDPR (IntAct) [PMID 35063084]; QKI (IntAct) [PMID 35063084]; RAB10 (IntAct/BioGRID) [PMID 29382714, 32812023, 35063084].
MAPT interacts with RAB11A (IntAct) [PMID 35063084]; RAB11B (IntAct) [PMID 35063084]; RAB13 (IntAct) [PMID 35063084]; RAB14 (IntAct) [PMID 35063084]; RAB18 (IntAct) [PMID 35063084]; RAB1A (IntAct) [PMID 35063084]; RAB1B (IntAct) [PMID 26269332, 35063084]; RAB21 (IntAct) [PMID 35063084]; RAB22A (IntAct) [PMID 35063084]; RAB23 (IntAct) [PMID 35063084]; RAB2A (IntAct) [PMID 26269332, 32812023, 35063084]; RAB35 (IntAct) [PMID 35063084]; RAB3A (IntAct/BioGRID) [PMID 35063084, 36634849]; RAB3B (IntAct) [PMID 35063084]; RAB3C (IntAct) [PMID 35063084]; RAB3D (IntAct) [PMID 35063084]; RAB3GAP1 (IntAct) [PMID 35063084]; RAB4A (IntAct) [PMID 35063084]; RAB5A (IntAct) [PMID 35063084]; RAB5B (IntAct) [PMID 35063084]; RAB5C (IntAct) [PMID 26269332, 35063084]; RAB6A (IntAct) [PMID 35063084]; RAB6B (IntAct) [PMID 35063084]; RAB7A (IntAct) [PMID 26269332, 35063084]; RAB8B (IntAct) [PMID 32812023, 35063084].
MAPT interacts with RABEP1 (IntAct) [PMID 35063084]; RABGAP1 (IntAct) [PMID 35063084]; RAC1 (IntAct) [PMID 35063084]; RAC3 (IntAct) [PMID 35063084]; RACK1 (IntAct) [PMID 26269332, 35063084]; RAD23A (IntAct) [PMID 35063084]; RAD23B (IntAct) [PMID 35063084]; RAI1 (IntAct) [PMID 35063084]; RALA (IntAct) [PMID 35063084]; RALY (IntAct) [PMID 26269332]; RAN (IntAct/BioGRID) [PMID 32357304, 35063084]; RANBP1 (IntAct) [PMID 35063084]; RANBP9 (IntAct) [PMID 31413325, 32812023]; RANGAP1 (IntAct) [PMID 35063084]; RAP1A (IntAct) [PMID 35063084]; RAP1B (IntAct) [PMID 35063084]; RAP1GAP (IntAct) [PMID 35063084]; RAP1GDS1 (IntAct) [PMID 35063084]; RAPH1 (IntAct) [PMID 35063084]; RARS1 (IntAct) [PMID 35063084]; RB1 (BioGRID) [PMID 35831314]; RBBP4 (IntAct) [PMID 35063084]; RBBP7 (BioGRID) [PMID 36634849]; RBIS (IntAct) [PMID 35063084]; RBM10 (IntAct) [PMID 35063084].
MAPT interacts with RBM14 (IntAct) [PMID 35063084]; RBM28 (IntAct) [PMID 26269332]; RBM3 (IntAct) [PMID 26269332, 35063084]; RBM39 (IntAct) [PMID 35063084]; RBM5 (IntAct) [PMID 35063084]; RBM6 (IntAct) [PMID 35063084]; RBMS3 (IntAct) [PMID 26269332]; RBMX (IntAct) [PMID 26269332, 35063084]; RBP1 (IntAct) [PMID 35063084]; RBX1 (IntAct) [PMID 35063084]; RCC2 (IntAct) [PMID 26269332]; RCN1 (IntAct) [PMID 35063084]; RCN2 (IntAct) [PMID 35063084]; RDH11 (IntAct) [PMID 35063084]; RDX (IntAct) [PMID 35063084]; RECQL (IntAct) [PMID 26269332]; REEP1 (IntAct) [PMID 35063084]; REEP2 (IntAct) [PMID 35063084]; RFC2 (IntAct) [PMID 26269332]; RFC3 (IntAct) [PMID 26269332]; RHOA (IntAct) [PMID 35063084]; RHOB (IntAct) [PMID 35063084]; RHOC (IntAct) [PMID 35063084]; RHOT1 (BioGRID) [PMID 36634849]; RILPL1 (IntAct) [PMID 26269332].
MAPT interacts with RIMS1 (IntAct) [PMID 35063084]; RNF25 (IntAct) [PMID 26402096]; RNF40 (IntAct) [PMID 26269332]; RNH1 (IntAct) [PMID 35063084]; RNMT (IntAct) [PMID 35063084]; RO60 (IntAct) [PMID 35063084]; ROBO1 (IntAct) [PMID 35063084]; ROBO2 (IntAct) [PMID 35063084]; ROCK2 (BioGRID) [PMID 36634849]; ROGDI (IntAct) [PMID 35063084]; RPIA (IntAct) [PMID 35063084]; RPL10 (IntAct) [PMID 26269332]; RPL10A (IntAct) [PMID 26269332, 35063084]; RPL11 (IntAct) [PMID 26269332, 32812023, 35063084]; RPL12 (IntAct) [PMID 26269332, 35063084]; RPL13 (IntAct) [PMID 26269332, 35063084]; RPL13A (IntAct) [PMID 26269332, 35063084]; RPL14 (IntAct) [PMID 26269332, 35063084]; RPL15 (IntAct) [PMID 26269332, 35063084]; RPL17 (IntAct) [PMID 26269332, 35063084]; RPL18 (IntAct) [PMID 26269332, 35063084]; RPL18A (IntAct) [PMID 26269332, 35063084]; RPL19 (IntAct) [PMID 26269332, 35063084]; RPL21 (IntAct) [PMID 26269332, 35063084]; RPL22 (IntAct) [PMID 26269332].
MAPT interacts with RPL22L1 (IntAct) [PMID 35063084]; RPL23 (IntAct) [PMID 26269332, 35063084]; RPL23A (IntAct) [PMID 26269332, 35063084]; RPL24 (IntAct) [PMID 26269332, 35063084]; RPL26 (IntAct) [PMID 26269332]; RPL26L1 (IntAct) [PMID 26269332]; RPL27 (IntAct) [PMID 26269332, 35063084]; RPL27A (IntAct) [PMID 26269332, 35063084]; RPL28 (IntAct) [PMID 26269332, 26402096, 35063084]; RPL29 (IntAct) [PMID 26269332, 35063084]; RPL3 (IntAct) [PMID 26269332]; RPL30 (IntAct) [PMID 26269332, 35063084]; RPL31 (IntAct) [PMID 26269332, 35063084]; RPL32 (IntAct) [PMID 26269332, 35063084]; RPL34 (IntAct) [PMID 26269332, 35063084]; RPL35 (IntAct/BioGRID) [PMID 26269332, 35063084]; RPL35A (IntAct) [PMID 26269332, 35063084]; RPL36 (IntAct) [PMID 26269332, 35063084]; RPL37 (IntAct) [PMID 26269332]; RPL37A (IntAct) [PMID 35063084]; RPL38 (IntAct) [PMID 26269332, 35063084]; RPL39P5 (IntAct) [PMID 35063084]; RPL4 (IntAct) [PMID 26269332, 35063084]; RPL5 (IntAct) [PMID 26269332, 35063084]; RPL6 (IntAct) [PMID 26269332, 35063084].
MAPT interacts with RPL7 (IntAct) [PMID 26269332, 35063084]; RPL7A (IntAct) [PMID 26269332, 35063084]; RPL8 (IntAct) [PMID 26269332, 35063084]; RPL9 (IntAct) [PMID 26269332, 35063084]; RPL9P7 (IntAct) [PMID 26269332, 35063084]; RPL9P8 (IntAct) [PMID 26269332, 35063084]; RPLP0 (IntAct) [PMID 26269332, 26402096, 35063084]; RPLP0P6 (IntAct) [PMID 26402096]; RPLP1 (IntAct/BioGRID) [PMID 35063084, 36634849]; RPLP2 (IntAct) [PMID 26269332, 35063084]; RPN1 (IntAct) [PMID 35063084]; RPN2 (IntAct) [PMID 35063084]; RPP38 (IntAct) [PMID 35063084]; RPS10 (IntAct) [PMID 26269332, 35063084]; RPS11 (IntAct) [PMID 26269332, 35063084]; RPS12 (IntAct) [PMID 35063084]; RPS13 (IntAct) [PMID 26269332, 35063084]; RPS14 (IntAct) [PMID 26269332, 35063084]; RPS15 (IntAct) [PMID 35063084]; RPS15A (IntAct) [PMID 35063084]; RPS16 (IntAct) [PMID 35063084]; RPS17 (IntAct) [PMID 35063084]; RPS18 (IntAct) [PMID 26269332, 35063084]; RPS19 (IntAct) [PMID 26269332, 35063084]; RPS2 (IntAct) [PMID 26269332, 35063084].
MAPT interacts with RPS20 (IntAct) [PMID 26269332, 35063084]; RPS21 (IntAct) [PMID 35063084]; RPS23 (IntAct) [PMID 35063084]; RPS24 (IntAct) [PMID 26269332, 35063084]; RPS25 (IntAct) [PMID 26269332, 35063084]; RPS26 (IntAct/BioGRID) [PMID 26269332, 35063084]; RPS27A (IntAct/DIP/HPRD) [PMID 14612456, 18292230, 25686248, 26269332, 35063084]; RPS27L (IntAct) [PMID 35063084]; RPS28 (IntAct) [PMID 26269332, 35063084]; RPS29 (IntAct) [PMID 35063084]; RPS3 (IntAct) [PMID 26269332, 32812023, 35063084]; RPS3A (IntAct) [PMID 26269332, 35063084]; RPS4X (IntAct) [PMID 26269332]; RPS5 (IntAct) [PMID 26269332, 35063084]; RPS6 (IntAct) [PMID 26269332, 35063084]; RPS6KA1 (IntAct/BioGRID) [PMID 17512525]; RPS6KA3 (IntAct/BioGRID/HPRD) [PMID 9546672, 17512525]; RPS6KA5 (IntAct/BioGRID) [PMID 17512525]; RPS6KB1 (IntAct/BioGRID) [PMID 16364302, 17512525]; RPS7 (IntAct) [PMID 26269332, 35063084]; RPS8 (IntAct) [PMID 26269332, 35063084]; RPS9 (IntAct) [PMID 26269332, 35063084]; RPSA (IntAct) [PMID 35063084]; RRP36 (IntAct) [PMID 26269332]; RRP7A (IntAct/BioGRID) [PMID 28514442].
MAPT interacts with RTCB (IntAct) [PMID 26269332, 35063084]; RTN1 (IntAct) [PMID 32812023, 35063084]; RTN3 (IntAct) [PMID 35063084]; RTN4 (IntAct) [PMID 32812023, 35063084]; RTRAF (IntAct/BioGRID) [PMID 26269332, 35063084]; RUFY3 (IntAct) [PMID 35063084]; RUVBL1 (IntAct) [PMID 26269332, 35063084]; RUVBL2 (IntAct) [PMID 26269332, 35063084]; S100A1 (IntAct) [PMID 35063084]; S100A10 (IntAct) [PMID 31413325]; S100A13 (IntAct) [PMID 35063084]; S100A16 (IntAct) [PMID 35063084]; S100A6 (IntAct) [PMID 35063084]; S100A8 (IntAct) [PMID 26402096, 35063084]; S100A9 (IntAct) [PMID 26402096]; S100B (IntAct/BioGRID) [PMID 2833519, 11264299, 35063084]; SACM1L (IntAct) [PMID 35063084]; SAE1 (IntAct) [PMID 35063084]; SAFB (IntAct) [PMID 35063084]; SARM1 (BioGRID) [PMID 36634849]; SARNP (IntAct) [PMID 35063084]; SARS1 (IntAct) [PMID 35063084]; SART1 (IntAct) [PMID 35063084]; SBDS (IntAct) [PMID 35063084]; SBF1 (IntAct) [PMID 35063084].
MAPT interacts with SCAMP1 (IntAct) [PMID 35063084]; SCAMP3 (IntAct) [PMID 35063084]; SCAMP5 (IntAct) [PMID 35063084]; SCARB2 (IntAct) [PMID 35063084]; SCCPDH (IntAct) [PMID 35063084]; SCD (IntAct) [PMID 35063084]; SCG3 (IntAct/BioGRID) [PMID 26269332]; SCLT1 (IntAct/BioGRID) [PMID 26638075]; SCN7A (IntAct) [PMID 35063084]; SCRN1 (IntAct/BioGRID) [PMID 31796108, 32812023, 35063084]; SCYL2 (IntAct) [PMID 35063084]; SDC3 (IntAct) [PMID 35063084]; SDF2 (IntAct) [PMID 35063084]; SDHA (IntAct) [PMID 35063084]; SDHB (IntAct) [PMID 35063084]; SEC13 (IntAct) [PMID 35063084]; SEC22B (IntAct) [PMID 32812023, 35063084]; SEC23A (IntAct) [PMID 35063084]; SEC24C (IntAct/BioGRID) [PMID 35063084, 36634849]; SEC31A (IntAct/BioGRID) [PMID 35063084, 35831314]; SEC61B (IntAct) [PMID 35063084]; SEC62 (IntAct) [PMID 35063084]; SEC63 (IntAct) [PMID 35063084]; SEH1L (IntAct) [PMID 26269332]; SEL1L (IntAct) [PMID 35063084].
MAPT interacts with SELENOH (IntAct) [PMID 35063084]; SELENOI (IntAct) [PMID 35063084]; SEMA4C (IntAct) [PMID 35063084]; SEMA6D (IntAct) [PMID 35063084]; SEPHS1 (IntAct) [PMID 35063084]; SEPTIN11 (IntAct) [PMID 32812023, 35063084]; SEPTIN2 (IntAct) [PMID 35063084]; SEPTIN3 (IntAct) [PMID 35063084]; SEPTIN4 (IntAct) [PMID 35063084]; SEPTIN5 (IntAct) [PMID 35063084]; SEPTIN6 (IntAct) [PMID 32812023, 35063084]; SEPTIN7 (IntAct) [PMID 26402096, 35063084]; SEPTIN8 (IntAct) [PMID 32812023, 35063084]; SEPTIN9 (IntAct) [PMID 26269332, 35063084]; SERBP1 (IntAct/BioGRID) [PMID 26269332, 35063084]; SERF2 (IntAct) [PMID 35063084]; SERPINE2 (IntAct) [PMID 35063084]; SERPINF1 (IntAct) [PMID 32812023]; SERPINH1 (IntAct) [PMID 35063084]; SESTD1 (IntAct) [PMID 35063084]; SET (IntAct) [PMID 35063084]; SF1 (IntAct) [PMID 35063084]; SF3A1 (IntAct) [PMID 26269332, 35063084]; SF3A2 (IntAct) [PMID 35063084]; SF3A3 (IntAct) [PMID 35063084].
MAPT interacts with SF3B2 (IntAct) [PMID 26269332]; SF3B3 (IntAct) [PMID 26269332, 35063084]; SF3B4 (IntAct) [PMID 26269332]; SF3B6 (IntAct) [PMID 35063084]; SFN (IntAct/BioGRID) [PMID 26402096, 28575131, 35063084, 36931259]; SFPQ (IntAct) [PMID 26269332, 35063084]; SFRP1 (IntAct) [PMID 35063084]; SFXN1 (IntAct) [PMID 35063084]; SFXN3 (IntAct) [PMID 35063084]; SFXN5 (IntAct) [PMID 35063084]; SGK1 (IntAct/BioGRID) [PMID 15650334, 16982696, 17512525]; SGTA (IntAct) [PMID 35063084]; SH3GL2 (IntAct) [PMID 35063084]; SH3GLB1 (IntAct) [PMID 35063084]; SH3GLB2 (IntAct) [PMID 35063084]; SHMT1 (BioGRID) [PMID 36634849]; SHMT2 (IntAct) [PMID 35063084]; SHOC2 (IntAct) [PMID 35063084]; SHROOM3 (IntAct) [PMID 35063084]; SHTN1 (IntAct) [PMID 35063084]; SIK1 (BioGRID) [PMID 21985311]; SIK3 (IntAct) [PMID 26402096]; SIRT1 (BioGRID) [PMID 20869593, 33139698]; SIRT2 (IntAct) [PMID 26402096]; SKP1 (IntAct) [PMID 35063084].
MAPT interacts with SLAIN2 (IntAct) [PMID 35063084]; SLC12A2 (IntAct) [PMID 35063084]; SLC17A6 (IntAct) [PMID 35063084]; SLC1A2 (IntAct/BioGRID) [PMID 19527721, 35063084]; SLC1A3 (IntAct) [PMID 35063084]; SLC25A1 (IntAct/BioGRID) [PMID 35063084, 36634849]; SLC25A11 (IntAct) [PMID 35063084]; SLC25A12 (IntAct) [PMID 35063084]; SLC25A13 (IntAct) [PMID 35063084]; SLC25A22 (IntAct) [PMID 35063084]; SLC25A3 (IntAct) [PMID 35063084]; SLC25A4 (IntAct/BioGRID) [PMID 21958963, 35063084]; SLC25A5 (IntAct) [PMID 35063084]; SLC25A6 (IntAct) [PMID 35063084]; SLC27A1 (IntAct) [PMID 35063084]; SLC2A1 (IntAct) [PMID 35063084]; SLC39A6 (IntAct) [PMID 35063084]; SLC3A2 (IntAct) [PMID 26402096, 32812023, 35063084]; SLC4A4 (IntAct) [PMID 35063084]; SLIRP (IntAct) [PMID 35063084]; SLITRK5 (IntAct) [PMID 35063084]; SMAD2 (BioGRID) [PMID 24964035]; SMAP1 (IntAct) [PMID 35063084]; SMARCA2 (IntAct) [PMID 35063084]; SMC3 (BioGRID) [PMID 36634849].
MAPT interacts with SMC4 (IntAct) [PMID 26269332]; SMNDC1 (IntAct) [PMID 35063084]; SMU1 (IntAct) [PMID 35063084]; SNAP25 (IntAct/BioGRID) [PMID 29382714, 35063084]; SNAP29 (IntAct) [PMID 35063084]; SNAP91 (IntAct) [PMID 32812023, 35063084]; SNCA (IntAct/BioGRID/HPRD) [PMID 10464279, 15904919, 17408955, 21127069, 21985244, 32291284 and 3 more]; SNCB (IntAct) [PMID 35063084]; SNCG (IntAct) [PMID 35063084]; SND1 (IntAct) [PMID 26269332, 35063084]; SNPH (IntAct) [PMID 35063084]; SNRNP200 (IntAct) [PMID 26269332]; SNRNP70 (IntAct/BioGRID) [PMID 29802200, 31413325, 35063084]; SNRPA (IntAct) [PMID 35063084]; SNRPB2 (IntAct) [PMID 35063084]; SNRPC (IntAct) [PMID 35063084]; SNRPD1 (IntAct) [PMID 35063084]; SNRPD2 (IntAct) [PMID 26269332, 35063084]; SNRPD3 (IntAct) [PMID 35063084]; SNRPE (IntAct) [PMID 35063084]; SNRPF (IntAct) [PMID 35063084]; SNRPG (IntAct) [PMID 35063084]; SNRPN (IntAct) [PMID 35063084]; SNU13 (IntAct) [PMID 35063084]; SNX2 (IntAct) [PMID 26269332, 35063084].
MAPT interacts with SNX5 (IntAct) [PMID 35063084]; SNX6 (IntAct) [PMID 26269332]; SNX8 (IntAct) [PMID 26269332]; SOD1 (IntAct) [PMID 35063084]; SOHLH2 (IntAct) [PMID 26402096]; SON (IntAct) [PMID 26402096]; SORBS1 (IntAct) [PMID 35063084]; SPAG5 (IntAct) [PMID 26269332]; SPARC (IntAct) [PMID 35063084]; SPATA33 (IntAct) [PMID 35063084]; SPCS2 (IntAct) [PMID 35063084]; SPCS3 (IntAct) [PMID 35063084]; SPECC1L (IntAct) [PMID 35063084]; SPICE1 (IntAct/BioGRID) [PMID 26638075]; SPIN1 (IntAct) [PMID 35063084]; SPIN2B (IntAct) [PMID 35063084]; SPIN3 (IntAct) [PMID 35063084]; SPIN4 (IntAct) [PMID 35063084]; SPINDOC (IntAct) [PMID 35063084]; SPTAN1 (IntAct) [PMID 26269332, 26402096, 35063084]; SPTB (HPRD) [PMID 6743699]; SPTBN1 (IntAct) [PMID 35063084]; SPTBN2 (IntAct/BioGRID) [PMID 35063084, 36634849]; SPTBN4 (IntAct) [PMID 26402096, 35063084]; SQSTM1 (IntAct/DIP/BioGRID) [PMID 15953362, 25686248, 29507222, 32812023].
MAPT interacts with SRC (IntAct/BioGRID) [PMID 9763511, 16014719, 16115884, 18467332, 35063084]; SRCIN1 (IntAct) [PMID 35063084]; SRGAP2 (IntAct) [PMID 35063084]; SRI (IntAct) [PMID 35063084]; SRP14 (IntAct/BioGRID) [PMID 26269332, 26402096, 35063084]; SRP68 (IntAct) [PMID 35063084]; SRP72 (IntAct) [PMID 26269332, 35063084]; SRP9 (IntAct) [PMID 35063084]; SRPK1 (BioGRID) [PMID 23197718]; SRPK2 (BioGRID) [PMID 23197718, 28826672]; SRPRA (BioGRID) [PMID 36634849]; SRRM1 (IntAct) [PMID 26269332]; SRRM2 (IntAct) [PMID 26269332]; SRRT (IntAct) [PMID 35063084]; SRSF1 (IntAct) [PMID 35063084]; SRSF2 (IntAct) [PMID 35063084]; SRSF3 (IntAct) [PMID 26269332, 35063084]; SRSF4 (BioGRID) [PMID 21723381]; SRSF7 (IntAct) [PMID 32812023, 35063084]; SSB (IntAct) [PMID 26269332, 35063084]; SSBP1 (IntAct) [PMID 32812023, 35063084]; SSR4 (IntAct) [PMID 35063084]; SSRP1 (IntAct) [PMID 35063084]; ST13 (IntAct) [PMID 26269332, 35063084]; STAG1 (BioGRID) [PMID 36634849].
MAPT interacts with STAM (IntAct) [PMID 35063084]; STAT1 (BioGRID) [PMID 35831314]; STAT3 (IntAct) [PMID 35063084]; STAU1 (IntAct/BioGRID/HPRD) [PMID 15121898, 26269332, 36232890]; STIP1 (IntAct/BioGRID) [PMID 26269332, 35063084]; STK24 (IntAct) [PMID 26269332]; STK31 (IntAct) [PMID 35063084]; STK38 (IntAct) [PMID 35063084]; STK38L (IntAct) [PMID 35063084]; STMN1 (IntAct) [PMID 26269332, 35063084]; STMN2 (IntAct) [PMID 26269332, 35063084]; STMN4 (IntAct) [PMID 35063084]; STOM (IntAct) [PMID 26402096]; STRAP (IntAct) [PMID 35063084]; STRIP1 (BioGRID) [PMID 36634849]; STT3A (IntAct) [PMID 35063084]; STT3B (IntAct) [PMID 35063084]; STUB1 (IntAct/DIP/BioGRID/HPRD) [PMID 14612456, 14962978, 15447663, 16275660, 17304350, 18292230 and 10 more]; STX12 (IntAct) [PMID 35063084]; STX16 (IntAct) [PMID 35063084]; STX7 (IntAct) [PMID 35063084]; STXBP1 (IntAct/BioGRID/HPRD) [PMID 12963086, 32812023, 35063084]; SUB1 (IntAct) [PMID 35063084]; SUCLA2 (IntAct) [PMID 35063084]; SUCLG1 (IntAct) [PMID 35063084].
MAPT interacts with SUGT1 (IntAct) [PMID 26269332, 35063084]; SUMO2 (IntAct) [PMID 35063084]; SUPT16H (IntAct) [PMID 26269332, 35063084]; SV2A (IntAct) [PMID 35063084]; SV2B (IntAct) [PMID 35063084]; SV2C (IntAct) [PMID 35063084]; SYK (BioGRID) [PMID 18070606]; SYN1 (IntAct) [PMID 26402096, 35063084]; SYN2 (IntAct) [PMID 35063084]; SYNCRIP (IntAct/BioGRID) [PMID 26269332, 26496610, 35063084]; SYNE2 (IntAct) [PMID 31413325]; SYNGR1 (IntAct) [PMID 32812023]; SYNGR3 (IntAct) [PMID 32812023, 35063084]; SYNJ1 (IntAct) [PMID 26402096, 35063084]; SYNPO2 (IntAct) [PMID 35063084]; SYNRG (IntAct) [PMID 35063084]; SYP (IntAct) [PMID 35063084]; SYT1 (IntAct) [PMID 35063084]; SYT2 (IntAct) [PMID 35063084]; SYT5 (IntAct) [PMID 35063084]; SYT6 (IntAct) [PMID 35063084]; SYT7 (IntAct) [PMID 35063084]; TAB1 (IntAct) [PMID 35063084]; TAB2 (IntAct) [PMID 35063084]; TAB3 (IntAct) [PMID 35063084].
MAPT interacts with TAF15 (IntAct) [PMID 26269332, 35063084]; TAGLN (IntAct) [PMID 35063084]; TAGLN3 (IntAct/BioGRID) [PMID 35063084, 36634849]; TALDO1 (IntAct) [PMID 35063084]; TAOK1 (IntAct) [PMID 35063084]; TAPT1 (BioGRID) [PMID 29382714]; TARDBP (IntAct/BioGRID) [PMID 35063084, 35831314]; TARS1 (IntAct) [PMID 35063084]; TAS2R43 (BioGRID) [PMID 16176937]; TBC1D10B (IntAct) [PMID 35063084]; TBC1D17 (IntAct) [PMID 35063084]; TBC1D24 (IntAct) [PMID 35063084]; TBCA (IntAct) [PMID 35063084]; TBCB (IntAct) [PMID 35063084]; TBCD (BioGRID) [PMID 36634849]; TBCE (IntAct) [PMID 35063084]; TCEA1 (IntAct) [PMID 26269332]; TCERG1 (IntAct) [PMID 26269332]; TCF25 (IntAct) [PMID 26269332]; TCP1 (IntAct) [PMID 26269332, 35063084]; TECR (IntAct) [PMID 35063084]; TET2 (IntAct) [PMID 26402096]; TF (IntAct) [PMID 26402096, 35063084]; TFAM (IntAct) [PMID 35063084]; TFEB (IntAct/BioGRID) [PMID 26496610].
MAPT interacts with TFG (IntAct) [PMID 35063084]; TFRC (IntAct) [PMID 35063084]; THRAP3 (IntAct) [PMID 26269332, 35063084]; THSD7A (IntAct) [PMID 35063084]; THY1 (IntAct) [PMID 35063084]; THYN1 (IntAct) [PMID 26269332]; TIA1 (BioGRID) [PMID 27160897, 27460788]; TIGD6 (IntAct/BioGRID) [PMID 26496610]; TIMM13 (IntAct) [PMID 35063084]; TIMM44 (IntAct) [PMID 35063084]; TJP1 (IntAct/BioGRID) [PMID 35063084, 36634849]; TJP2 (IntAct) [PMID 35063084]; TJP3 (IntAct) [PMID 35063084]; TKT (IntAct) [PMID 32812023, 35063084]; TLE3 (IntAct) [PMID 35063084]; TLE4 (IntAct) [PMID 26269332]; TLN1 (IntAct) [PMID 35063084]; TLN2 (IntAct) [PMID 26269332, 35063084]; TMA7 (IntAct) [PMID 26269332, 35063084]; TMCO1 (IntAct) [PMID 35063084]; TMED10 (IntAct) [PMID 35063084]; TMED2 (IntAct) [PMID 35063084]; TMED4 (IntAct) [PMID 35063084]; TMED5 (IntAct) [PMID 35063084]; TMED7 (IntAct) [PMID 35063084].
MAPT interacts with TMED9 (IntAct) [PMID 35063084]; TMEFF1 (IntAct) [PMID 35063084]; TMEM258 (IntAct) [PMID 35063084]; TMEM33 (IntAct) [PMID 35063084]; TMEM35A (IntAct) [PMID 35063084]; TMEM43 (IntAct) [PMID 35063084]; TMOD2 (IntAct) [PMID 35063084]; TMOD3 (IntAct) [PMID 35063084]; TMPO (IntAct) [PMID 35063084]; TMPRSS13 (IntAct) [PMID 35063084]; TMSB10 (IntAct) [PMID 35063084]; TMSB4X (IntAct) [PMID 35063084]; TMX4 (IntAct) [PMID 35063084]; TNC (IntAct) [PMID 26402096]; TNIK (IntAct) [PMID 35063084]; TNPO1 (IntAct) [PMID 35063084]; TNPO2 (IntAct/BioGRID) [PMID 35063084, 36634849]; TNRC6B (IntAct) [PMID 35063084]; TNRC6C (IntAct) [PMID 26269332]; TOLLIP (IntAct) [PMID 35063084]; TOM1L2 (IntAct) [PMID 35063084]; TOMM20 (IntAct/BioGRID) [PMID 21958963, 35063084]; TOMM22 (IntAct) [PMID 35063084]; TOMM40 (IntAct) [PMID 35063084]; TOMM70 (IntAct) [PMID 35063084].
MAPT interacts with TOP1 (IntAct) [PMID 35063084]; TOP3A (IntAct) [PMID 35063084]; TP53BP1 (IntAct) [PMID 26402096]; TP53I11 (IntAct) [PMID 35063084]; TPD52 (IntAct/BioGRID) [PMID 35063084, 35831314]; TPI1 (IntAct) [PMID 35063084]; TPM1 (IntAct) [PMID 35063084]; TPM2 (IntAct) [PMID 35063084]; TPM3 (IntAct) [PMID 35063084]; TPM4 (IntAct) [PMID 35063084]; TPP2 (IntAct) [PMID 35063084]; TPPP (IntAct) [PMID 35063084]; TPT1 (IntAct) [PMID 35063084]; TRA2A (IntAct) [PMID 35063084]; TRAF6 (BioGRID) [PMID 15953362]; TRAP1 (IntAct) [PMID 26402096, 35063084]; TRAPPC1 (IntAct) [PMID 35063084]; TRAPPC2L (IntAct) [PMID 35063084]; TRAPPC8 (IntAct) [PMID 35063084]; TRIM2 (IntAct) [PMID 35063084]; TRIM21 (IntAct) [PMID 35063084]; TRIM23 (IntAct) [PMID 35063084]; TRIM28 (IntAct) [PMID 26269332, 35063084]; TRIM3 (IntAct/BioGRID) [PMID 35063084, 36634849]; TRIM36 (BioGRID) [PMID 34079125].
MAPT interacts with TRIM67 (BioGRID) [PMID 36215168]; TRIO (IntAct) [PMID 35063084]; TRMT10C (IntAct) [PMID 35063084]; TSC22D1 (IntAct) [PMID 35063084]; TSG101 (IntAct) [PMID 26269332]; TSN (IntAct) [PMID 35063084]; TTBK1 (BioGRID) [PMID 16923168]; TTC7A (IntAct) [PMID 35063084]; TTC9 (IntAct) [PMID 35063084]; TTLL11 (IntAct) [PMID 35063084]; TTLL6 (IntAct) [PMID 24065130]; TTN (IntAct) [PMID 35063084]; TUBA1A (IntAct/BioGRID) [PMID 21339331, 22565157, 30274285, 35063084, 36634849]; TUBA1B (IntAct/BioGRID) [PMID 16687396, 24905733, 35063084, 36634849]; TUBA1C (IntAct) [PMID 26269332, 35063084]; TUBA4A (IntAct/BioGRID/HPRD) [PMID 9922135, 19681044, 24251416, 26269332, 29382714, 35063084]; TUBA8 (IntAct) [PMID 26269332, 32812023]; TUBB (IntAct/BioGRID/HPRD) [PMID 9922135, 29382714, 30274285, 35063084, 36634849]; TUBB2A (IntAct/BioGRID) [PMID 35063084, 36634849]; TUBB2B (IntAct) [PMID 26269332, 35063084]; TUBB3 (IntAct/BioGRID) [PMID 24251416, 24905733, 26269332, 27070645, 35063084]; TUBB4A (IntAct) [PMID 26269332, 35063084]; TUBB4B (IntAct) [PMID 26269332, 35063084]; TUBB6 (IntAct) [PMID 26269332, 35063084]; TUBB8 (IntAct) [PMID 35063084].
MAPT interacts with TUBGCP5 (IntAct) [PMID 26269332]; TUFM (IntAct) [PMID 32812023, 35063084]; TWF1 (IntAct) [PMID 35063084]; TXN (IntAct) [PMID 35063084]; TXNDC12 (IntAct) [PMID 35063084]; TXNDC5 (IntAct) [PMID 35063084]; TXNL1 (IntAct) [PMID 26269332, 35063084]; TXNRD1 (IntAct) [PMID 35063084]; TYMS (IntAct) [PMID 35063084]; U2AF1 (IntAct) [PMID 35063084]; U2AF2 (IntAct) [PMID 35063084]; UBA1 (IntAct/BioGRID) [PMID 32812023, 35063084, 35831314]; UBA52 (IntAct/DIP/HPRD) [PMID 14612456, 18292230, 25686248, 32812023, 35063084]; UBAP2L (IntAct) [PMID 26269332, 35063084]; UBB (DIP/HPRD) [PMID 14612456, 18292230, 25686248]; UBC (IntAct/DIP/BioGRID/HPRD) [PMID 1723470, 14612456, 18292230, 25686248, 32812023]; UBE2D2 (IntAct/BioGRID/HPRD) [PMID 14612456, 35063084]; UBE2D3 (BioGRID) [PMID 32401531]; UBE2I (BioGRID) [PMID 36634849]; UBE2K (IntAct) [PMID 35063084]; UBE2L3 (IntAct) [PMID 35063084]; UBE2M (IntAct) [PMID 35063084]; UBE2N (IntAct) [PMID 35063084]; UBE2O (IntAct) [PMID 35063084]; UBE2T (BioGRID) [PMID 33961781].
MAPT interacts with UBE2V2 (IntAct) [PMID 35063084]; UBE2W (BioGRID) [PMID 25436519, 31518613]; UBLCP1 (BioGRID) [PMID 33961781]; UBQLN1 (IntAct) [PMID 26269332, 35063084]; UBQLN2 (IntAct) [PMID 26269332, 35063084]; UBQLN4 (IntAct) [PMID 26269332, 35063084]; UBXN1 (IntAct) [PMID 35063084]; UBXN4 (IntAct) [PMID 35063084]; UCHL1 (IntAct) [PMID 35063084]; UFD1 (IntAct/BioGRID) [PMID 26269332, 35063084]; UGGT1 (IntAct) [PMID 35063084]; UGP2 (IntAct) [PMID 35063084]; UPF1 (IntAct) [PMID 26269332, 35063084]; UQCC1 (IntAct) [PMID 35063084]; UQCC2 (IntAct) [PMID 35063084]; UQCR10 (IntAct) [PMID 35063084]; UQCRB (IntAct) [PMID 35063084]; UQCRC1 (IntAct) [PMID 35063084]; UQCRC2 (IntAct) [PMID 35063084]; UQCRH (IntAct) [PMID 35063084]; USH2A (IntAct) [PMID 26402096]; USO1 (IntAct) [PMID 35063084]; USP10 (BioGRID) [PMID 35987808]; USP14 (IntAct) [PMID 35063084]; USP15 (IntAct) [PMID 35063084].
MAPT interacts with USP43 (IntAct/BioGRID) [PMID 26496610]; USP5 (IntAct) [PMID 32812023, 35063084]; USP9Y (HPRD) [PMID 1723470]; VAMP2 (IntAct) [PMID 35063084]; VAMP3 (IntAct) [PMID 35063084]; VANGL2 (IntAct) [PMID 35063084]; VAPA (IntAct) [PMID 35063084]; VAPB (IntAct) [PMID 35063084]; VARS1 (IntAct) [PMID 26269332]; VAT1 (IntAct) [PMID 26269332, 35063084]; VAT1L (IntAct) [PMID 35063084]; VBP1 (IntAct) [PMID 35063084]; VCL (IntAct) [PMID 35063084]; VCP (IntAct) [PMID 35063084]; VDAC1 (IntAct) [PMID 35063084]; VDAC2 (IntAct) [PMID 32812023, 35063084]; VDAC3 (IntAct) [PMID 35063084]; VGF (IntAct) [PMID 26269332]; VILL (IntAct) [PMID 32814053]; VIM (IntAct) [PMID 35063084]; VPS16 (IntAct) [PMID 35063084]; VPS26B (IntAct) [PMID 35063084]; VPS28 (IntAct) [PMID 35063084]; VPS29 (IntAct) [PMID 35063084]; VPS33A (IntAct) [PMID 35063084].
MAPT interacts with VPS35 (IntAct) [PMID 35063084]; VPS45 (IntAct) [PMID 35063084]; VPS4A (IntAct) [PMID 26269332]; VSNL1 (BioGRID) [PMID 29382714]; VTA1 (IntAct) [PMID 35063084]; WARS1 (IntAct) [PMID 35063084]; WASF1 (IntAct) [PMID 35063084]; WASF3 (IntAct) [PMID 35063084]; WBP11 (IntAct) [PMID 35063084]; WDR1 (IntAct) [PMID 32812023, 35063084]; WDR11 (IntAct) [PMID 26269332]; WDR17 (IntAct) [PMID 35063084]; WDR26 (IntAct) [PMID 32812023]; WDR37 (IntAct) [PMID 35063084]; WDR47 (IntAct) [PMID 35063084]; WDR7 (IntAct) [PMID 35063084]; WDR77 (IntAct) [PMID 35063084]; WDR87 (IntAct) [PMID 26402096]; XPNPEP1 (IntAct) [PMID 35063084]; XPO1 (IntAct) [PMID 35063084]; XPO6 (IntAct) [PMID 35063084]; XPO7 (IntAct) [PMID 35063084]; XRCC1 (BioGRID) [PMID 36634849]; XRCC5 (IntAct) [PMID 35063084]; XRCC6 (IntAct) [PMID 35063084].
MAPT interacts with YARS1 (IntAct) [PMID 35063084]; YBX1 (IntAct/BioGRID) [PMID 26269332, 35063084]; YBX2 (IntAct) [PMID 26269332]; YBX3 (IntAct) [PMID 26269332]; YIF1A (IntAct) [PMID 35063084]; YKT6 (IntAct) [PMID 35063084]; YTHDF1 (IntAct) [PMID 35063084]; YTHDF2 (IntAct) [PMID 26269332]; YWHAB (IntAct/BioGRID/HPRD) [PMID 10840038, 12176984, 26269332, 26402096, 29382714, 32812023 and 1 more]; YWHAE (IntAct/BioGRID) [PMID 26269332, 28575131, 29382714, 29659825, 35063084]; YWHAG (IntAct/BioGRID) [PMID 26269332, 28575131, 29382714, 32812023, 35063084, 36931259]; YWHAH (IntAct/BioGRID) [PMID 26269332, 26402096, 32812023, 35063084, 36634849, 36931259]; YWHAQ (IntAct/BioGRID) [PMID 15650334, 26269332, 31413325, 32812023, 35063084, 36634849]; YWHAZ (BIND/IntAct/BioGRID/HPRD) [PMID 10840038, 12176984, 12551948, 15650334, 17317006, 19138662 and 7 more]; ZC2HC1A (IntAct) [PMID 35063084]; ZC3H14 (IntAct) [PMID 26269332]; ZC3H15 (IntAct) [PMID 35063084]; ZFHX2 (IntAct) [PMID 32814053]; ZNF142 (IntAct) [PMID 26402096]; ZNF365 (IntAct) [PMID 32812023]; ZNF532 (IntAct) [PMID 26402096]; ZNF706 (IntAct) [PMID 35063084]; ZNF785 (IntAct) [PMID 35063084]; ZRANB1 (BioGRID) [PMID 35944360]; ZRANB2 (IntAct) [PMID 26269332, 35063084].
MAPT interacts with ZSCAN18 (IntAct) [PMID 26269332]; ZW10 (IntAct) [PMID 26402096].
MAPT is in a complex with HSPA8 (CORUM) [PMID 14612456]; SGK1 (CORUM) [PMID 15650334]; STUB1 (CORUM) [PMID 14612456]; UBE2D2 (CORUM) [PMID 14612456]; YWHAQ (CORUM) [PMID 15650334].